abnormal olfactory epithelium physiology
Rattus norvegicus, Rat Genome Database, Mammalian Phenotype annotations

any functional anomaly in the epithelial cells that line the interior of the nose

Identifier: MP:0012020
Synonyms: abnormal nasal epithelium physiology
Parent terms: is a abnormal olfactory system physiology; is a abnormal respiratory epithelium physiology

Genes whose perturbation gives this phenotype (1):
- Cftr (CF transmembrane conductance regulator): PMID:31942562
